Gene list: TONSIL
Species: Homo sapiens
Database: Enrichr library TISSUES Experimental 2025
Set type: genes or proteins expressed in a tissue or cell type
Resource: https://tissues.jensenlab.org/Search

Genes (2069):
A2ML1, A4GALT, AAAS, AACS, AAGAB, AAK1, AARS2, ABCA10, ABCA2, ABCA9, ABCB8, ABCG8, ABHD1, ABHD17A, ABHD2, ABI3, ABRACL, ACACB, ACAD8, ACAD9, ACADM, ACHE, ACO2, ACOT11, ACOT7,
ACSM3, ACTL6A, ACTR2, ACTR3B, ACVR2A, ADAD1, ADAM29, ADAMTS10, ADAMTS20, ADAMTSL2, ADCY4, ADD3, ADGRE5, ADGRF4, ADGRG3, ADGRG4, ADGRG7, ADGRL2, ADPRS, AFAP1L1, AFF3, AFG3L2, AGBL1, AGBL2, AGPAT2,
AGPAT4, AIMP2, AKAP1, AKT1S1, ALAS2, ALDH16A1, ALDH4A1, ALDH5A1, ALG13, ALG8, ALKBH1, ALLC, ALYREF, AMDHD1, AMFR, AMMECR1, AMT, ANAPC2, ANKRD12, ANKRD13A, ANKRD13D, ANKRD30A, ANKRD33B, ANKRD39, ANKS6,
ANO2, ANXA1, ANXA9, AOC1, AOC2, AP1AR, AP1G1, AP2A2, AP5M1, AP5Z1, APBB1IP, APBB2, APBB3, APH1A, APLP2, APOBEC3C, APOL5, APPL1, APTX, AQP11, AQP3, ARCN1, ARFGAP2, ARGLU1, ARHGAP24,
ARHGAP30, ARHGDIB, ARHGEF15, ARHGEF16, ARHGEF17, ARHGEF28, ARHGEF3, ARID1B, ARL2, ARL6IP4, ARMC9, ARMH3, ARPC3, ARPC4-TTLL3, ARSD, ARV1, ASCC2, ASCC3, ASDURF, ASPM, ASTL, ASTN2, ATAD3A, ATAD3B, ATF4,
ATF7IP, ATG4A, ATG4B, ATN1, ATP1B1, ATP5MC3, ATP5ME, ATP5MK, ATP5PD, ATP5PF, ATP7B, ATP8B1, ATXN3L, AUH, AVEN, AXDND1, AXIN1, B3GNT5, B3GNT9, BACE2, BACH2, BAG3, BAG5, BAHCC1, BAIAP2,
BAIAP2L2, BAK1, BARHL1, BASP1, BBS12, BBS4, BCKDHA, BCL2, BCL7A, BCL9, BCL9L, BEND4, BET1L, BHLHA9, BICC1, BICD2, BICDL2, BICRAL, BIRC7, BLM, BLVRA, BOC, BORA, BPIFB6, BRF2,
BRIX1, BST2, BTBD8, BTK, BTN1A1, BUB1, BUB1B, BUD13, BYSL, C1GALT1, C1GALT1C1, C1QL2, C1QTNF2, C2CD5, C4BPB, CA13, CA5B, CABP1, CABP5, CACNA1E, CACNB4, CACNG5, CACTIN, CALCRL, CALHM3,
CALM2, CALML3, CAMK2N2, CANX, CAPN10, CAPN6, CARD8, CARTPT, CASP5, CBL, CBLL1, CBR3, CCDC102B, CCDC12, CCDC124, CCDC141, CCDC15, CCDC167, CCDC172, CCDC198, CCDC42, CCDC47, CCDC51, CCDC6, CCDC69,
CCDC86, CCDC87, CCDC88B, CCDC88C, CCDC91, CCDC9B, CCL19, CCL20, CCNA2, CCNL2, CCNT1, CCNT2, CCP110, CCR2, CCR6, CCR9, CD207, CD226, CD247, CD2AP, CD300A, CD33, CD37, CD38, CD3E,
CD5, CD52, CD53, CD69, CD7, CD72, CD79A, CD81, CD83, CD8A, CD8B, CDADC1, CDC14A, CDC25C, CDC26, CDC37, CDC42SE1, CDCA5, CDCA7, CDCA7L, CDH19, CDH20, CDH23, CDH26, CDH4,
CDHR4, CDK16, CDK18, CDK6, CDK9, CDKAL1, CDKN1C, CDNF, CDR2L, CDS2, CDYL, CEBPG, CEBPZ, CELF1, CELSR2, CELSR3, CENPE, CENPI, CEP170B, CEP70, CEP72, CEP76, CEP97, CERT1, CES1,
CES5A, CETN1, CFAP157, CFAP20, CFAP299, CFAP45, CGREF1, CHAF1A, CHCHD2, CHCHD6, CHD4, CHD6, CHD7, CHD9, CHERP, CHODL, CHP2, CHRFAM7A, CHST10, CHTOP, CIAO1, CIITA, CIMIP2A, CIRBP, CITED2,
CLCN6, CLDN1, CLDN12, CLEC4D, CLIC1, CLIP2, CLYBL, CMA1, CMTM2, CMYA5, CNBP, CNNM3, CNOT12, CNOT3, CNOT4, CNTD1, CNTF, CNTROB, COA3, COG3, COG4, COL13A1, COL20A1, COL25A1, COL5A3,
COL9A3, COLEC10, COMT, COPS7B, COQ4, COQ8A, CORO1A, CORO6, COTL1, COX4I1, COX5A, COX5B, COX6B1, COX6C, COX7A2, COX7B, COX8A, COXFA4, CPNE5, CPNE7, CPSF6, CR2, CRABP1, CREB1, CREBBP,
CRELD1, CRNN, CRTAM, CRTC2, CRY1, CRYBA2, CS, CSAD, CSDC2, CSNK1G1, CSNK1G3, CSNK2B, CSRNP3, CSTF1, CT83, CTDSPL2, CTPS1, CTPS2, CTSE, CTSG, CTSH, CTSW, CTTNBP2NL, CUX2, CWC22,
CWC25, CXCL13, CXCL14, CXCR4, CXCR5, CYBA, CYP7B1, DAPL1, DARS2, DBI, DBNL, DBX1, DCAF12, DCAF5, DCC, DCHS2, DCP1B, DCPS, DCTN1, DDAH2, DDIAS, DDO, DDX19A, DDX20, DDX23,
DDX60, DDX60L, DEFB127, DEFB131A, DENND1C, DEPDC7, DERL3, DEXI, DGKZ, DGLUCY, DHCR7, DHFR2, DHH, DHRS9, DIPK2A, DIRAS2, DISP2, DISP3, DLG1, DLGAP5, DLX4, DMAC2, DMRTA1, DNAI4, DNAJB11,
DNAJB14, DNAJC1, DNAJC13, DNAJC15, DNAJC17, DNAJC7, DNAJC9, DNASE1L2, DNHD1, DNM2, DNMT1, DNMT3B, DOCK1, DOCK5, DOK2, DOK4, DPAGT1, DPPA2, DQX1, DRAXIN, DRC3, DRC7, DRD1, DRD2, DRICH1,
DSTN, DSTYK, DTX1, DTYMK, DUSP10, DYM, DYNLL1, DYNLT2B, DZIP1L, ECHS1, EDA, EDAR, EDC4, EDF1, EEF1AKMT3, EEF1D, EFCAB10, EFCAB6, EFNB1, EGLN1, EGR3, EHBP1L1, EHD1, EHD3, EHF,
EIF3CL, EIF3E, EIF3G, EIF3J, EIF3K, EIF4A2, EIF4A3, EIF4H, ELF2, ELL2, ELL3, ELOA, ELP5, EME1, EMP1, EN1, ENAH, ENDOG, ENO1, ENSA, ENTPD8, EPB41L1, EPB41L4A, EPB41L5, EPC2,
EPHB2, EPS15L1, EPS8L2, EPSTI1, ERCC3, ERCC5, ERMP1, ERN1, ERP29, ERRFI1, ESCO1, ESF1, ESPL1, ESR2, ESS2, ETS1, ETV4, ETV5, EVC2, EVI5L, EXOC7, EXOG, EXOSC5, EXT1, EXTL2,
EYA2, FAABTP, FAM120AOS, FAM120B, FAM131A, FAM133A, FAM13A, FAM151A, FAM167A, FAM186A, FAM53A, FAM76A, FANCE, FAR1, FARSA, FASTKD1, FASTKD3, FAT1, FAT2, FAXC, FBL, FBXL14, FBXO31, FBXO33, FBXO44,
FBXO6, FCER2, FCF1, FCHSD1, FCRLA, FDCSP, FES, FFAR3, FGD6, FGF13, FGF5, FGF9, FGFBP1, FGFBP2, FGFR1OP2, FGL1, FHIP1B, FHL5, FICD, FIGN, FJX1, FKBP14, FKBP5, FLACC1, FLT3,
FMN2, FMNL1, FMNL2, FMO1, FNBP1, FNDC11, FNDC4, FOSL1, FOXD3, FOXP4, FRMD3, FRMD4A, FRMPD1, FRMPD4, FRS3, FSIP1, FSIP2, FST, FSTL4, FTL, FUS, FXYD2, FXYD5, FYRD1, FZD1,
FZD6, FZD9, FZR1, GABARAP, GABARAPL2, GABBR1, GABPB1, GABRE, GAL3ST4, GALE, GALK1, GALNS, GALNT10, GALNT8, GALT, GAPT, GARIN1B, GARS1, GART, GATA4, GATA6, GBA1, GBGT1, GBP5, GCC1,
GCDH, GDI2, GEMIN2, GFPT2, GGACT, GGT6, GHSR, GIMAP4, GIN1, GIPC3, GIT2, GJA5, GJC3, GJD3, GLI2, GLIS1, GLT1D1, GLT8D2, GLYATL2, GLYCTK, GLYR1, GMEB1, GMIP, GMNC, GMPPB,
GNA13, GNAL, GNB1, GNB1L, GNLY, GOLGA1, GOLGA2, GOLGA4, GOLGA6L4, GOLGB1, GOLIM4, GPCPD1, GPD2, GPER1, GPR139, GPR160, GPR161, GPR173, GPR3, GPR31, GPR45, GPR75-ASB3, GPRASP1, GRHL2, GRIA1,
GRK7, GRM5, GRM8, GRPEL1, GSC2, GSPT1, GSTK1, GTF2E1, GTPBP8, GVQW3, GYS1, H1-1, H1-2, H1-3, H1-4, H2AC12, H3-4, H3-5, H3C13, H3C7, H4C7, HACD1, HADH, HARS1, HAUS6,
HAUS8, HCFC2, HCLS1, HCRT, HDAC10, HDAC4, HDAC9, HDDC3, HDGF, HDGFL2, HDX, HEATR9, HECTD2, HELLS, HELZ, HEMK1, HENMT1, HERPUD2, HEXIM1, HEXIM2, HEY2, HHIP, HIC1, HIF1A, HINFP,
HIP1, HIP1R, HLA-A, HLA-B, HLA-DMB, HLA-DPA1, HLA-DQA2, HLA-DRA, HLA-DRB3, HLA-E, HLX, HMGB1, HMGXB3, HNF4G, HNRNPA1, HNRNPA2B1, HNRNPA3, HNRNPAB, HNRNPC, HNRNPD, HNRNPH2, HNRNPK, HNRNPLL, HNRNPM, HOXA1,
HOXA4, HOXA5, HOXB6, HOXC10, HPS3, HS2ST1, HSCB, HSD17B10, HSF1, HSP90AB1, HSP90B1, HSPA1A, HSPA1B, HSPBAP1, HTR1D, HTR1E, HTRA1, IARS1, IBA57, ICOSLG, IDUA, IER2, IFI16, IFI30, IFITM1,
IFNB1, IFNLR1, IFT20, IFT22, IFT38, IGSF11, IKBKG, IKZF2, IL10, IL15, IL18R1, IL1RAPL1, IL1RAPL2, IL2RA, IL31, IL36A, IL36R, IL36RN, IL4I1, ILF2, ILKAP, ILRUN, IMPDH1, IMPDH2, INCENP,
INHBB, INO80B, INO80C, INO80D, INO80E, INPPL1, INTS6L, IP6K2, IPCEF1, IQCE, IQCJ, IRAG1, IRAG2, IRAK1BP1, IRAK3, IRF2BPL, IRF4, IRF5, IRS4, IRX1, IRX6, ISCA2, ISG20L2, ISOC2, ITCH,
ITGA11, ITGA7, ITGAM, ITPR3, IVL, IZUMO2, IZUMO3, JAK1, JCHAIN, JDP2, JKAMP, JMY, JPH3, KANK1, KANK4, KARS1, KASH5, KAT6B, KBTBD11, KBTBD2, KCNE1, KCNG1, KCNJ2, KCNJ6, KCTD10,
KDM3B, KDM6B, KDM7A, KDM8, KEL, KHDC3L, KIAA0753, KIAA1671, KIF11, KIF21B, KIF23, KIF2A, KIFC1, KLF2, KLF3, KLF7, KLHL14, KLHL25, KLHL29, KLHL31, KLHL5, KLRG2, KMT2E, KNL1, KNSTRN,
KNTC1, KPNA2, KRABD2, KRI1, KRT13, KRT36, KRT37, KRT40, KRT5, KRT6A, KRT6B, KRT6C, KRT75, KRT83, KRT86, KRTAP11-1, KRTAP8-1, KSR1, KTI12, KXD1, KYNU, LACTB2, LAD1, LAMP5, LAMTOR2,
LANCL3, LAP3, LARP4B, LASP1, LAX1, LDHAL6A, LDLRAD4, LDLRAP1, LEMD1, LENEP, LGALS1, LGI3, LHX1, LHX6, LIFR, LIMA1, LIN28A, LIN7C, LITAF, LKAAEAR1, LLGL2, LMO7, LNPEP, LNPK, LONP1,
LPAR5, LPCAT1, LRBA, LRIT3, LRPAP1, LRRC14, LRRC18, LRRC20, LRRC26, LRRC37B, LRRC57, LRRC61, LRRC69, LRRC72, LRRC73, LRRC8B, LRRN1, LTA4H, LTB, LTB4R2, LYPLAL1, LYRM7, LYSMD2, LYSMD3, MAB21L3,
MAFF, MAGEA11, MAML1, MAML2, MAN1B1, MANEA, MANSC1, MAP2K6, MAP3K1, MAP3K10, MAP3K4, MAP3K8, MAP7, MAPK4, MAPK7, MARCHF10, MARCHF2, MARCKSL1, MASTL, MATCAP1, MATK, MAU2, MBD5, MBOAT2, MBTPS2,
MCCD1, MCF2, MCF2L, MCHR1, MCIDAS, MCM10, MCM3AP, MCOLN1, MCTP2, MDFIC, MDM2, MDM4, MED19, MED4, MEF2B, MEF2D, MERTK, MFNG, MFSD6L, MGAT4D, MGME1, MICOS10, MIDEAS, MIF4GD, MINK1,
MIOS, MIS12, MKKS, MKX, MMADHC, MMP10, MMP21, MMUT, MN1, MORC3, MORF4L2, MOSPD2, MPEG1, MPHOSPH8, MPHOSPH9, MPP7, MPPE1, MRAP, MRE11, MRFAP1, MROH1, MROH2A, MRPL10, MRPL16, MRPL19,
MRPL21, MRPL4, MRPL44, MRPL52, MRPL55, MRPS22, MS4A1, MSLN, MSMP, MTA2, MTA3, MTCH1, MTIF3, MTM1, MTMR10, MTMR12, MTMR2, MTMR3, MTPN, MTUS2, MUC4, MVB12B, MYB, MYBBP1A, MYL6,
MYL6B, MYNN, MYO18B, MYO1E, MYO1G, MYO5B, MYRF, N4BP2L1, NAA80, NANOS1, NAP1L1, NARS2, NAV2, NCAM2, NCAPH, NCOA5, NDFIP2, NDRG1, NDST2, NDUFA12, NDUFA3, NDUFB1, NDUFC1, NDUFV3, NEK1,
NEK2, NELFA, NELFB, NEURL1B, NEUROG2, NFATC1, NFKB1, NFKBID, NFRKB, NFYB, NHEJ1, NHS, NIPA1, NIPAL3, NIPSNAP2, NIT2, NLRP11, NLRP13, NLRP2, NLRP4, NLRP7, NME2, NMNAT2, NMNAT3, NMRAL1,
NMT1, NMT2, NOA1, NOBOX, NODAL, NONO, NOP58, NOSTRIN, NPM3, NR1D1, NR3C2, NR5A2, NRG1, NRIP3, NRROS, NSA2, NSFL1C, NSUN2, NSUN3, NUDC, NUDT17, NUFIP2, NUMA1, NUMB, NUP205,
NUP210L, NUP58, NWD1, NXNL2, NXPE3, NXPH1, NYAP1, NYNRIN, OAS2, OAZ3, OCIAD1, OCRL, OLA1, OLFML2B, OPA3, OR10Q1, OR10X1, OR1Q1, OR2D3, OR2K2, OR51T1, OR6K3, OR6P1, OR8K1, ORC6,
ORM1, ORM2, OSBP2, OSBPL1A, OTP, OTUB1, OTUD6A, OTUD7A, OTULIN, OXSR1, P2RX2, P2RY10, P4HA1, P4HB, PABIR2, PABPC1, PABPC3, PABPN1L, PADI3, PAICS, PAK1IP1, PALB2, PALD1, PALMD, PALS2,
PAOX, PAQR5, PARD3B, PARVA, PATL1, PAX5, PBK, PCBD2, PCDH17, PCDH18, PCDHA4, PCDHA6, PCDHB11, PCDHB12, PCDHB16, PCDHB4, PCDHB5, PCLAF, PCOLCE2, PCSK4, PCYT2, PDCD1, PDCD11, PDCD1LG2, PDCD2,
PDCD5, PDE11A, PDE3B, PDE4D, PDGFA, PDS5B, PDXP, PDZD11, PDZRN4, PECR, PEG3, PERP, PEX11B, PEX14, PEX19, PEX5, PEX6, PFAS, PGAP3, PGAP6, PGBD4, PGGHG, PGPEP1, PHACTR3, PHF14,
PHF2, PHF23, PHF5A, PHKA2, PHLDB3, PHOSPHO2, PI4K2B, PIF1, PIGB, PIGL, PIK3AP1, PIK3C3, PIK3CA, PIP4K2A, PIP5K1A, PITX1, PIWIL3, PJA1, PKM, PKN1, PKNOX2, PKP1, PKP3, PLA2G15, PLA2G3,
PLA2G4C, PLA2G4E, PLA2G6, PLAAT5, PLAC8, PLAGL2, PLCB2, PLD4, PLD5, PLEKHA2, PLEKHA7, PLK2, PLSCR5, PLXDC2, PMEPA1, PMP22, PMVK, POC5, POLD2, POLK, POLR1G, POLR2L, POLR3B, POLRMT, POMP,
POPDC3, POU2AF1, POU2F1, POU2F2, PPAN-P2RY11, PPARG, PPCDC, PPEF1, PPEF2, PPFIBP2, PPIC, PPIL2, PPP1R12C, PPP1R14D, PPP1R8, PPP1R9B, PPP2R1B, PPP2R5E, PPWD1, PQBP1, PRAG1, PRDM5, PRDM8, PRDX1, PREB,
PRICKLE4, PRKACG, PRKRA, PRKRIP1, PRKX, PRMT6, PRMT7, PRMT8, PROKR1, PROM2, PRPF31, PRPF4, PRR11, PRR15L, PRRC1, PSKH1, PSMB1, PSMB2, PSMB7, PSME2, PSME3, PSPC1, PSTPIP1, PSTPIP2, PTAR1,
PTCD3, PTCH1, PTCH2, PTGES, PTGS1, PTP4A2, PTPN12, PTPN6, PTPN9, PTPRC, PTPRCAP, PTPRD, PTTG1IP, PURG, PUS1, PVALB, PVRIG, PXT1, QRSL1, QSOX2, RAB11FIP2, RAB12, RAB22A, RAB2A, RAB5B,
RAB8A, RABEP2, RACGAP1, RAD51, RAD51B, RAD54B, RAD9A, RAET1E, RALGAPA2, RAMAC, RAN, RAP1B, RAPSN, RASA3, RASGRF1, RASGRF2, RASL11A, RASSF1, RASSF2, RB1, RBBP5, RBBP7, RBL1, RBL2, RBM39,
RBM48, RBM4B, RBMXL1, RBP5, RCBTB2, RCC1, RELL1, RESP18, REST, RFESD, RFPL4A, RFPL4AL1, RFTN1, RGMA, RGS4, RGS9BP, RHBG, RHCG, RHOBTB1, RHOG, RIC1, RIC3, RIC8B, RIMKLA, RING1,
RIOK1, RIOK2, RIPK4, RLN3, RMI2, RMND5B, RNASE9, RNF113A, RNF121, RNF122, RNF14, RNF144A, RNF149, RNF150, RNF182, RNF187, RNF19A, RNF20, RNF213, RNF214, RNF215, RNF26, RNF43, RNPS1, ROMO1,
RORA, RPAP1, RPAP2, RPL10A, RPL10L, RPL19, RPL22, RPL26, RPL27, RPL31, RPL35A, RPL36, RPL36A, RPL36AL, RPL37, RPL37A, RPL39, RPL5, RPL6, RPL7A, RPRD1A, RPS13, RPS14, RPS18, RPS19,
RPS2, RPS20, RPS23, RPS25, RPS27, RPS27L, RPS29, RPS3, RPS3A, RPS4X, RPS5, RPS6KA2, RPS6KA6, RPS6KC1, RPS8, RPSA, RPUSD4, RREB1, RRH, RRN3, RSF1, RSPH10B, RSPH14, RSPO3, RTF1,
RTL4, RTN4R, RTP2, RTP3, RTP5, RUNDC1, RUNDC3A, RUNX2, RUVBL2, RXRB, S100A1, S100A11, S100A12, S100A14, S100A5, S100A7, S100A8, S100Z, SACK1G, SALL1, SAMD14, SAMD4A, SAMD8, SAMD9L, SAMHD1,
SAMSN1, SAP30BP, SARAF, SAXO5, SCAND1, SCARA5, SCARF1, SCGB2B2, SCIMP, SCN7A, SCN9A, SCRG1, SCTR, SCUBE3, SDC2, SDHAF2, SDR16C5, SEC11A, SEC13, SEC14L2, SEC23IP, SEC24B, SEC24D, SECISBP2L, SEL1L3,
SELENOH, SENP1, SENP7, SEPHS1, SEPTIN10, SEPTIN7, SEPTIN8, SEPTIN9, SERBP1, SERPINB8, SESN2, SETD1A, SETDB2, SF3A2, SFMBT2, SFTPA2, SGO1, SGPP1, SH3KBP1, SH3PXD2B, SHH, SHISA6, SHMT1, SHROOM4, SIGLECL1,
SIX2, SKA1, SKAP1, SKIL, SLAIN1, SLC17A3, SLC1A4, SLC1A7, SLC22A23, SLC22A24, SLC22A3, SLC25A12, SLC25A27, SLC25A38, SLC25A53, SLC26A11, SLC2A14, SLC30A2, SLC35F4, SLC35H1, SLC36A4, SLC37A2, SLC38A4, SLC38A7, SLC39A9,
SLC41A1, SLC41A2, SLC41A3, SLC4A9, SLC51B, SLC68A1, SLC6A14, SLC6A7, SLC9C2, SLCO1B1, SLF2, SLFN5, SMAD2, SMAD9, SMAP1, SMARCAD1, SMCO2, SMCR8, SMG6, SMN2, SMOC1, SMPDL3A, SMTNL1, SMYD3, SNAI1,
SNAI2, SNAP47, SNRNP25, SNRNP35, SNRNP40, SNRPB, SNU13, SNX15, SNX16, SNX18, SNX21, SNX22, SNX30, SNX31, SNX33, SNX8, SNX9, SOCS4, SORCS1, SOWAHB, SOX2, SPAG5, SPAG9, SPAST, SPATA12,
SPECC1, SPI1, SPICE1, SPINK5, SPINK6, SPINT2, SPMIP9, SPRR1B, SPRY4, SPTY2D1, SPX, SREK1IP1, SRP54, SRP9, SRRM3, SRSF1, SRSF2, SS18L1, SSC5D, SSMEM1, SSR2, SSR3, ST3GAL3, ST6GAL1, STAB1,
STAC2, STAM2, STARD10, STARD3, STARD8, STAT6, STAU2, STING1, STK16, STK17B, STK33, STMN1, STOML1, STRN, STX11, STX17, STX4, STX5, STX6, STXBP5, SUB1, SUCLG2, SUGP1, SUPT4H1, SURF2,
SUSD2, SVIP, SWI5, SYAP1, SYDE1, SYNE1, SYNGR2, SYNPO2L, SYPL2, SYT10, SYT5, SYT6, SYTL1, TAAR1, TACSTD2, TADA2B, TADA3, TAF5, TAF9B, TAGLN2, TARP, TAS1R1, TATDN3, TBC1D13, TBC1D15,
TBC1D19, TBC1D20, TBCC, TBL1X, TBX19, TBX3, TCEA1, TCEA2, TCEA3, TCF7, TCL1A, TCP11L1, TCP11X2, TCTA, TDG, TDRD3, TDRP, TEC, TESC, TESK2, TEX14, TEX22, TEX9, TFAP2A, TFG,
TGIF1, TGM5, THAP7, THEM6, THRAP3, THSD7B, THUMPD2, TIAM1, TIFA, TIGD6, TIMM10, TIMM29, TIMM44, TIMP3, TIPIN, TKT, TLE1, TLN2, TLR9, TLX3, TMBIM1, TMED4, TMEM119, TMEM123, TMEM156,
TMEM182, TMEM200A, TMEM205, TMEM215, TMEM233, TMEM252, TMEM258, TMEM268, TMEM35B, TMEM40, TMEM42, TMEM47, TMEM52, TMEM59, TMEM67, TMEM69, TMEM74, TMEM9, TMIGD1, TMLHE, TMOD3, TMPRSS3, TMSB10, TMTC4, TNFRSF10C,
TNFRSF13B, TNFRSF13C, TNFRSF19, TNFRSF1A, TNFSF13B, TNFSF18, TNNC1, TOMM20, TOMM6, TOMM7, TOP1MT, TOP3A, TOPORS, TOX, TPGS1, TPK1, TPRA1, TPSAB1, TPST1, TPT1, TRA2B, TRABD, TRABD2A, TRADD, TRAF3IP3,
TRAFD1, TRAIP, TRAP1, TRAT1, TRIB3, TRIM21, TRIM25, TRIM35, TRIM49C, TRIM67, TRIM68, TRIML2, TRIP11, TRIP4, TRMT2A, TRPM1, TRPM6, TRPM7, TRPV2, TRRAP, TSC22D3, TSHZ1, TSHZ3, TSLIG3B, TSNAXIP1,
TSPAN32, TSPAN6, TSR3, TTBK1, TTC32, TTI2, TTLL1, TTLL6, TTPAL, TUBG1, TUBG2, TUBGCP3, TUFM, TULP2, TUSC1, TVP23A, TXLNA, TXNDC16, TXNDC5, U2AF1, U2AF1L4, UAP1L1, UBASH3B, UBE2D3, UBE2H,
UBE2M, UBE2T, UBE3B, UBFD1, UBL5, UBOX5, UBQLN2, UBR2, UBTD2, UBXN7, UCKL1, UCN3, UGGT1, ULK3, UNC93B1, UPF3B, UQCR10, UQCRB, UQCRFS1, UQCRQ, URB2, USH1G, USP17L10, USP17L15, USP17L18,
USP17L2, USP17L20, USP17L21, USP20, USP28, USP30, USP40, USP42, USP44, USP45, USP6NL, UTP11, UTP25, UTS2B, VAMP7, VAPA, VASP, VAV1, VCF1, VCF2, VEPH1, VIM, VOPP1, VPS13B, VPS26C,
VPS37B, VPS37C, VPS50, VPS52, VWA2, VWA5B1, WAPL, WBP1L, WBP4, WDHD1, WDR25, WDR33, WDR36, WDR37, WDR48, WDR81, WDR82, WDR83OS, WDR86, WDR87, WFDC1, WIZ, WNT3A, WNT7B, XK,
XKR3, XKR6, XPA, XPNPEP3, XRCC4, XRCC6, XRN2, YAF2, YBX1, YES1, YIPF4, YKT6, YWHAZ, YY2, ZAP70, ZBED11, ZBED4, ZBED8L, ZBTB10, ZBTB26, ZBTB35, ZBTB37, ZBTB5, ZBTB7B, ZC2HC1A,
ZC3H18, ZC3HAV1, ZCCHC13, ZCCHC8, ZCRB1, ZCWPW2, ZDHHC20, ZDHHC23, ZEB1, ZFAND1, ZFAND2A, ZFHX4, ZFP28, ZFP36, ZFP36L2, ZFX, ZGPAT, ZGRF1, ZKSCAN3, ZKSCAN4, ZKSCAN7, ZMAT5, ZMIZ1, ZMYM5, ZMYND10,
ZMYND19, ZNF169, ZNF18, ZNF195, ZNF207, ZNF213, ZNF22, ZNF23, ZNF235, ZNF24, ZNF268, ZNF28, ZNF280A, ZNF280B, ZNF280D, ZNF282, ZNF296, ZNF3, ZNF322, ZNF346, ZNF362, ZNF365, ZNF37A, ZNF397, ZNF44,
ZNF445, ZNF454, ZNF474, ZNF48, ZNF484, ZNF512B, ZNF514, ZNF540, ZNF544, ZNF558, ZNF559, ZNF569, ZNF573, ZNF586, ZNF593, ZNF608, ZNF614, ZNF615, ZNF618, ZNF628, ZNF638, ZNF646, ZNF649, ZNF660, ZNF668,
ZNF671, ZNF696, ZNF706, ZNF707, ZNF709, ZNF71, ZNF740, ZNF793, ZNF80, ZNF81, ZNF839, ZNF85, ZNF90, ZSCAN16, ZSCAN18, ZSCAN2, ZSCAN20, ZSCAN30, ZWILCH
